Organism: Homo sapiens
Source: Harmonizome
Sets of proteins participating in pathways from Reactome, updated for 2024

Signaling by plasma membrane FGFR1 fusions: BAG4, ERLIN2, FGFR1
Utilization of Ketone Bodies: ACAT1, BDH1, OXCT1, OXCT2
Packaging of Eight RNA Segments: BLOC1S6, GNL3, PBRM1, XK, ZNF384
IRAK4 deficiency (TLR5): IRAK4, MYD88, TLR10, TLR5
Methylation of MeSeH for excretion: INMT
Inhibition of PKR: EIF2AK2, GNL3
Alanine metabolism: GPT, GPT2
Drug resistance of PDGFR mutants: PDGFRA
Fructose catabolism: ALDH1A1, ALDOB, GLYCTK, KHK, TKFC
ceritinib-resistant ALK mutants: ALK
Signaling by LRP5 mutants: DKK1, DKK2, DKK4, KREMEN1, KREMEN2, LRP5
SMAD2/3 Phosphorylation Motif Mutants in Cancer: SMAD2, SMAD3, TGFB1, TGFBR1, TGFBR2, ZFYVE9
crizotinib-resistant ALK mutants: ALK
Masitinib-resistant KIT mutants: KIT
Axonal growth stimulation: ARHGDIA, NGF, NGFR, RHOA
Isovaleric acidemia: IVD
  An organic acidemia that disrupts or prevents normal metabolism of the branched-chain amino acid leucine. (Human Disease Ontology, DOID_14753)
Phenylalanine metabolism: ASRGL1, IL4I1, KYAT1, PAH, PCBD1, QDPR
PDE3B signalling: AKT2, PDE3B
SLIT2:ROBO1 increases RHOA activity: MYO9B, RHOA, ROBO1, SLIT2
Sorafenib-resistant KIT mutants: KIT
Interleukin-33 signaling: IL1RAP, IL33, IL33R
SARS-CoV-1-mediated effects on programmed cell death: BCL2L1, RIPK1, RIPK3
Resistance of ERBB2 KD mutants to neratinib: CDC37, ERBB2, ERBIN, HSP90AA1
Phenylketonuria: PAH
  An amino acid metabolic disorder that is characterized by a mutation in the gene for the hepatic enzyme phenylalanine hydroxylase (PAH), rendering it nonfunctional. (Human Disease Ontology, DOID_9281)
Signaling by MAP2K mutants: MAP2K1, MAP2K2, MAPK1, MAPK3
Signaling by TCF7L2 mutants: CTBP1, CTBP2, TCF7L2
Enzymatic degradation of Dopamine by monoamine oxidase: COMT, MAOA
Inositol transporters: SLC2A13, SLC5A11, SLC5A3
SMAD2/3 MH2 Domain Mutants in Cancer: SMAD2, SMAD3, SMAD4
NOSTRIN mediated eNOS trafficking: CAV1, DNM2, NOS3, NOSTRIN, WASL

Collection: Reactome Pathways 2024
